Organism: Canis lupus familiaris
Source: Gene Ontology annotations
Aspect: biological process
Evidence codes: IBA biological aspect of ancestor; IEA electronic annotation

Genes annotated directly (2):
- CFP (complement factor properdin): involved in, IEA
- CFB (complement factor B): involved in, IBA; IEA

GO term: complement activation, alternative pathway
Any process involved in the activation of any of the steps of the alternative pathway of the complement cascade which allows for the direct killing of microbes and the regulation of other immune processes.
Identifier: GO:0006957
Synonyms: complement cascade, alternative pathway
Parent terms: is a complement activation; is a innate immune response
